Organism: Caenorhabditis elegans
Source: Gene Ontology annotations
Aspect: cellular component
Evidence codes: IEA electronic annotation

Genes annotated directly (1):
- Y6B3B.9 (C2H2-type domain-containing protein;TRAM domain-containing protein): part of, IEA

GO term: Las1 complex
A four subunit complex, that comprises all the necessary RNA processing enzymes (endonuclease, polynucleotide kinase, and exonuclease) to mediate 'cistronic rRNA transcript ITS2 (internal transcribed spacer) cleavage' (GO:0000448).
Identifier: GO:0090730
Parent terms: is a endoribonuclease complex; is a protein kinase complex; is a exoribonuclease complex; part of cytosol
